# nonsyndromic aplasia cutis congenita

Organism: Saccharomyces cerevisiae S288C
Source: Alliance of Genome Resources disease annotations
Evidence codes: IEA electronic annotation

A skin disease characterized by localized areas of missing skin that resemble ulcers or oopen wounds in new borns and that has material basis in heterozygous mutation in the BMS1 gene on chromosome 10q11.

Associated genes (1):
- BMS1 (GTPase BMS1): implicated via orthology, IEA based on BMS1 (Hsa)

Identifier: DOID:0080661
Synonyms: BMS1-RELATED CONDITION
Parent terms: is a ectodermal dysplasia
